Organism: Homo sapiens
Source: Probes & Drugs

Targets (20):
- CCNB1 (cyclin B1): biochemical pActivity 4.89
- CCNB2 (cyclin B2): biochemical pActivity 4.89
- CCNB3 (cyclin B3): biochemical pActivity 4.89
- CDK1 (cyclin dependent kinase 1): biochemical pActivity 4.89
- CDK5 (cyclin dependent kinase 5): biochemical pActivity 5.59
- CDK5R1 (cyclin dependent kinase 5 regulatory subunit 1): biochemical pActivity 5.59
- CLK1 (CDC like kinase 1): biochemical pActivity 6.92
- CSNK1A1 (casein kinase 1 alpha 1): biochemical pActivity 4.0
- CSNK1D (casein kinase 1 delta): biochemical pActivity 4.0
- CSNK1E (casein kinase 1 epsilon): biochemical pActivity 4.0
- CSNK1G1 (casein kinase 1 gamma 1): biochemical pActivity 4.0
- CSNK1G2 (casein kinase 1 gamma 2): biochemical pActivity 4.0
- DYRK1A (dual specificity tyrosine phosphorylation regulated kinase 1A): biochemical pActivity 6.89
- GSK3-BETA: biochemical pActivity 5.14
- GSK3A (glycogen synthase kinase 3 alpha): biochemical pActivity 5.14
- GSK3B (glycogen synthase kinase 3 beta): biochemical pActivity 5.6
- PRKACA (protein kinase cAMP-activated catalytic subunit alpha): biochemical pActivity 6.0
- PRKACB (protein kinase cAMP-activated catalytic subunit beta): biochemical pActivity 6.0
- PRKACG (protein kinase cAMP-activated catalytic subunit gamma): biochemical pActivity 6.0
- PRKG1 (protein kinase cGMP-dependent 1): biochemical pActivity 6.1

Compound: MERIDIANIN D
